# Cardiomyopathy, Dilated

Organism: Homo sapiens
Source: miEAA, HMDD precursor

microRNAs (17):
- hsa-let-7a-5p
- hsa-let-7i
- hsa-mir-106a
- hsa-mir-126
- hsa-mir-142
- hsa-mir-145
- hsa-mir-155
- hsa-mir-15b
- hsa-mir-196a-2
- hsa-mir-208a
- hsa-mir-208b
- hsa-mir-21
- hsa-mir-454
- hsa-mir-499a
- hsa-mir-636
- hsa-mir-639
- hsa-mir-646
